Organism: Schizosaccharomyces pombe
Source: PomBase single-locus phenotype annotations

Genes whose perturbation gives this phenotype (1):
- tts1 (tetra-spanning protein 1): tts1delta (deletion, microscopy) PMID:25103238

Phenotype: normal nuclear envelope morphology during mitotic interphase
A physical cellular phenotype observed in the vegetative growth phase of the life cycle in which the size, shape, or structure of all or part of the nuclear envelope is normal (i.e. indistinguishable from wild type) during interphase of the mitotic cell cycle.
Identifier: FYPO:0003781
Synonyms: normal nuclear envelope morphology during interphase during vegetative growth; normal nuclear envelope morphology during interphase of mitotic cell cycle
Parent terms: is a normal nuclear envelope morphology
